male mating behavior (GO:0060179)
Caenorhabditis elegans, WormEnrichr library Coexpression Predicted GO Biological Process 2018

Set type: genes predicted for the term from their co-expression with genes already linked to it

Genes (166):
trp-1, ccch-1, olrn-1, egl-21, snt-4, acy-1, lgc-50, snt-1, ras-1, vhp-1, cha-1, unc-41, F21D12.3, soc-2, gpa-7, jun-1, mlc-1, unc-18, ace-2, lgc-46, unc-43, pat-12, pdfr-1, msi-1, unc-79,
gar-2, egl-10, egl-8, kcc-2, gcy-28, pde-1, unc-13, madd-4, nlp-14, slo-1, trak-1, tmc-1, twk-8, unc-58, syd-1, unc-82, dlk-1, dop-1, exc-5, egl-44, sbt-1, unc-49, aex-3, gpa-3, hlh-30,
tom-1, rbf-1, pde-6, kin-36, F10E7.9, marc-5, jnk-1, cab-1, lgc-56, mrp-1, cdka-1, unc-10, gbb-2, ncx-4, plc-1, acy-3, clp-4, glc-3, ncr-1, trk-1, hlh-11, aldo-1, unc-14, kin-2, frm-3,
dop-5, catp-7, dyc-1, egl-15, bar-1, rig-6, mef-2, eat-4, sol-1, nkb-3, kin-29, unc-9, egl-2, dop-2, lin-14, aat-5, nep-2, saeg-1, pde-4, K09E9.4, kin-1, gpcp-1, slo-2, tpa-1, mgl-2,
camt-1, unc-104, pde-3, twk-17, sma-9, ccb-1, unc-7, klu-1, gnrr-4, cpna-5, atgp-1, dyn-1, egl-19, mca-2, unc-80, daf-5, hda-4, madf-9, unc-53, sem-4, ZC190.4, clip-1, gar-1, rimb-1, C01C4.3,
gbb-1, flp-18, cka-2, jph-1, deb-1, qui-1, zfh-2, unc-36, abts-3, ckr-2, trp-2, cccp-1, dgk-1, ptl-1, unc-2, ida-1, mec-1, cmk-1, tax-6, avr-15, twk-7, lin-2, lin-18, nhr-3, exc-7,
nlg-1, lgc-39, ist-1, unc-64, npr-28, ceh-18, nhl-1, amt-3, rab-3, mbl-1, snf-3, cal-4, cpna-1, hif-1, bug-1, unc-103
